Set: urethral obstruction
Species: Homo sapiens
Database: Harmonizome dataset HPO Gene-Disease Associations
Link: http://compbio.charite.de/hpoweb/showterm?id=HP:0000796
Set type: phenotype
Association: gene-phenotype associations by mapping disease genes to disease phenotypes
Measurement: association by data aggregation

Genes (8):
CHRM3 DKC1 H19 HPSE2 PLEC RIN2 SALL1 SRCAP
